histone H3K36me2/H3K36me3 demethylase activity
Caenorhabditis elegans, Gene Ontology annotations

Catalysis of the removal of a methyl group from a tri- or a dimethyl-lysine residue at position 36 of the histone H3 protein. This is a dioxygenase reaction that is dependent on Fe(II) and 2-oxoglutarate.

Identifier: GO:0140681
Synonyms: histone H3-tri/dimethyl-lysine-36 demethylase activity
Parent terms: is a histone H3K36 demethylase activity
Aspect: molecular function
Evidence codes: IEA electronic annotation

Genes annotated directly (1):
- jmjd-2 (Lysine-specific demethylase 4): enables, IEA
